Organism: Rattus norvegicus
Source: Alliance of Genome Resources disease annotations
Evidence codes: IEA electronic annotation

Associated genes (1):
- Mmut (methylmalonyl-CoA mutase): implicated via orthology, IEA based on MMUT (Hsa), Mmut (Mmu)

Disease: methylmalonic aciduria due to methylmalonyl-CoA mutase deficiency
A methylmalonic acidemia characterized by accumulation of methylmalonic acid in the blood that is unresponsive to vitamn B12 therapy and that has material basis in mutation in the MUT gene on chromosome 6p12.3.
Identifier: DOID:0060740
Synonyms: MAMM; methylmalonic acidemia due to methylmalonyl-CoA mutase deficiency; MMA due to MCM Deficiency; vitamin B12-unresponsive methylmalonic aciduria
Parent terms: is a methylmalonic acidemia
